ZNF236 (zinc finger protein 236)
Homo sapiens, ChEA3 tissue library, fibroblast

Content: genes co-expressed with the factor in samples of this tissue

Co-expressed genes (300):
RP11-274M17.2 RP11-210H10__A.1 MTND6P6 RP11-763B22.11 RPS17P8 AC092881.1 BEND7P1 OR7E156P SPTLC1P2 CD163L1 RP11-296O14.1 MTND5P16 RPSAP42 RPL12P30 OR7E29P RPS26P11 SS18L1 AC073264.6 RP13-608F4.5 SCAF8 AC003989.4 RP1-249H1.3 USP24 KRT18P51 KRT18P35
BPTF MYCBP2 CEP350 CCDC186 SAMD7 ZNRF3 H3P12 ZNF251 INSL3 MOSMO RP11-403P14.1 CHD6 KRT17P8 RPL21P13 MBD5 HSPB2 GFOD2 RP11-157J24.1 AC006026.1 PLET1 WDFY3 CTBP2P1 TAOK1 MED13 UTRN
AC005534.6 ZBTB37 UVRAG KMT2A SETX RPL31P61 ZBTB5 TMEM131L KMT2C YWHAZP4 ZDBF2 AC009474.2 NF1 NACAP8 KRT18P64 NSD1 SCN8A RASA4CP NSD3 CALM1P1 CDK13 AL023875.1 BIRC6 CYCSP43 TCFL5
TCF4 FOXJ3 RP11-67P15.1 RP11-447H19.4 SIN3A PRRC2C CCT6A3P MACF1 CCDC88A TRIP12 HERC2P3 CYP4F35P PHF3 ZC3H14 SMG1P1 DST HECTD1 SMG1 ATM CLASP1 ALMS1 RPL31P35 FAM193A LRIG2 CEP192
RP11-51F16.9 HELZ RPL10AP1 HERC1 MTR RP11-274B21.1 PYGO1 HIPK1 TNKS BRD10 DICER1 POMK ASH1L RPL6P29 NUAK1 AP000769.1 AL022237.3 RSF1 NCOA2 JMJD1C MED13L SFT2D2 CTD-2010I16.1 ZNF609 HYLS1
HLA-U NR2C2 AC125238.2 USF3 RP11-757H14.2 CATSPERQ MLLT10 SMCR8 MTX3 USP32 POGZ OGA PEAK1 RANBP2 USP25 SMG1P3 GPR22 LDHAP2 RTL6 SSX13P PRDM5 RPSAP39 STK4 PPP4R3A SCAI
GOLGA8J RGPD8 RASAL2 DNAJA1P1 ANKRD17 TLK2 BRAF LUZP1 UBN2 BLTP1 MTMR9LP PHIP CREBBP RP11-1023L17.1 AKAP11 ZNF532 RPLP2P1 PRKY SMAD4 PDS5A ZNF460 MAGI1 ZC3H6 TAF8 SHCBP1L
PLEKHM3 AKAP13 PTBP3 TBP PCM1 MAP1B RNF169 HIPK3 GZF1 RP11-249C24.12 LILRB4 SBF2 UBR4 ATRX BOD1L1 RP11-15B24.5 RALGAPA1 SNX30 TMEM65 DYRK1A MGA NBEA GOLGB1 HUWE1 KRT18P14
RP11-328L11.1 RPL12P37 COX7A2P2 ITPR2 TDG RPL21P2 HAPSTR1 NBAS SRGAP2C SPTBN1 RGPD5 UBR1 PIGO FRY CHD9 ATF7IP NUFIP2 MPDZ CBL AP000925.2 HERC2P9 RP11-220I1.4 ACACA DDHD1 BTAF1
EP300 SYNE2 UBR5 FNBP4 RP11-299L17.1 MYO1B PRAP1 RFX7 AFF4 ADCK1 GOLGA2P7 MSL2 PCNX1 RPS26P55 FOXN3 RPL36AP15 BMS1P1 PIKFYVE RP11-1070B7.1 TRMT112P3 AC069154.4 ARFGEF1 CLASP2 FER PPP4R2
DDX6 AC009060.1 POU2F1 INTU MTMR3 RTTN SMIM19 VPS13C HMGB1P37 RP5-1049N15.2 WAC FRYL KIAA1328 NPM1P47 ZNF217 NLK IRGQ MIER1 AL132640.1 ZNF141 WNK1 DPY19L1P2 VPS13D AGFG1 SLC2A12
RLF RLIM SHPRH ZFYVE9 MYSM1 REV3L CHD8 TSSC2 TJP1 TET2 TBC1D5 NIN PBRM1 EPS15 DDX17 SFSWAP NOPCHAP1 MEX3C AC006116.20 SMCHD1 ZNF805 RP11-10G12.2 ZC3H11A LIN7C RPL23AP8
